Organism: Homo sapiens
Source: miEAA, GO Annotations indirect mature

microRNAs (124):
- hsa-let-7a-5p
- hsa-let-7b-5p
- hsa-let-7c-5p
- hsa-let-7d-5p
- hsa-let-7e-5p
- hsa-let-7f-5p
- hsa-let-7g-5p
- hsa-let-7i-5p
- hsa-miR-10a-5p
- hsa-miR-10b-3p
- hsa-miR-122-5p
- hsa-miR-1224-5p
- hsa-miR-125a-3p
- hsa-miR-1267
- hsa-miR-1288-5p
- hsa-miR-129-5p
- hsa-miR-1295b-3p
- hsa-miR-1304-3p
- hsa-miR-1304-5p
- hsa-miR-130b-5p
- hsa-miR-132-3p
- hsa-miR-143-5p
- hsa-miR-15a-3p
- hsa-miR-187-5p
- hsa-miR-18a-3p
- hsa-miR-203b-3p
- hsa-miR-205-5p
- hsa-miR-221-3p
- hsa-miR-222-3p
- hsa-miR-26a-1-3p
- hsa-miR-26a-2-3p
- hsa-miR-30a-5p
- hsa-miR-30b-5p
- hsa-miR-30c-5p
- hsa-miR-30d-5p
- hsa-miR-30e-5p
- hsa-miR-3121-3p
- hsa-miR-3122
- hsa-miR-3135b
- hsa-miR-3148
- hsa-miR-3150b-3p
- hsa-miR-3164
- hsa-miR-3183
- hsa-miR-32-3p
- hsa-miR-33a-3p
- hsa-miR-3652
- hsa-miR-367-5p
- hsa-miR-378a-5p
- hsa-miR-3913-5p
- hsa-miR-3915
- hsa-miR-3934-5p
- hsa-miR-4278
- hsa-miR-431-5p
- hsa-miR-4326
- hsa-miR-4330
- hsa-miR-4421
- hsa-miR-4430
- hsa-miR-4458
- hsa-miR-4500
- hsa-miR-450a-1-3p
- hsa-miR-4635
- hsa-miR-4639-3p
- hsa-miR-4643
- hsa-miR-466
- hsa-miR-4668-5p
- hsa-miR-4680-5p
- hsa-miR-4689
- hsa-miR-4716-3p
- hsa-miR-4717-5p
- hsa-miR-4723-3p
- hsa-miR-4731-3p
- hsa-miR-4753-3p
- hsa-miR-4757-5p
- hsa-miR-4762-5p
- hsa-miR-4784
- hsa-miR-4789-3p
- hsa-miR-4801
- hsa-miR-504-3p
- hsa-miR-506-5p
- hsa-miR-526b-5p
- hsa-miR-548c-3p
- hsa-miR-548v
- hsa-miR-564
- hsa-miR-5693
- hsa-miR-5698
- hsa-miR-5699-3p
- hsa-miR-5701
- hsa-miR-5704
- hsa-miR-574-5p
- hsa-miR-578
- hsa-miR-625-5p
- hsa-miR-627-3p
- hsa-miR-628-5p
- hsa-miR-640
- hsa-miR-6499-3p
- hsa-miR-6513-5p
- hsa-miR-6731-3p
- hsa-miR-6732-5p
- hsa-miR-6744-3p
- hsa-miR-6769b-3p
- hsa-miR-6780a-3p
- hsa-miR-6790-3p
- hsa-miR-6794-3p
- hsa-miR-6794-5p
- hsa-miR-6805-5p
- hsa-miR-6817-3p
- hsa-miR-6820-3p
- hsa-miR-6821-3p
- hsa-miR-6858-5p
- hsa-miR-6867-5p
- hsa-miR-6873-3p
- hsa-miR-6878-3p
- hsa-miR-6881-3p
- hsa-miR-6888-5p
- hsa-miR-7110-3p
- hsa-miR-7111-3p
- hsa-miR-7158-3p
- hsa-miR-764
- hsa-miR-7855-5p
- hsa-miR-8055
- hsa-miR-891a-3p
- hsa-miR-892c-5p
- hsa-miR-98-5p
- hsa-miR-99a-5p

microRNA set: regulation of mast cell activation (GO:0033003)
